# PHOX2A (paired like homeobox 2A)

Organism: Homo sapiens
Source: ChEA3 tissue library, innate immunity
Content: genes co-expressed with the factor in samples of this tissue

Co-expressed genes (300):
HNRNPDP2 RP5-905H7.4 ZNF863P UBQLN1P1 ZNF971P RP11-63K6.5 AC019178.3 COLEC10 RP4-717M23.2 CEACAM18 TAS2R2 AP000275.64 GATA4 SLURP1 DNAJB3P SLC25A51P3 NID2 ARSI KRT18 LRRN4 KRT8 KRT19 TSPAN8 MAGEA2B HMGB1P38
GPR87 CTD-2553L13.7 ADAMTS19 PAPPA RP11-548K12.10 OFD1P7Y OR5G1P HJV GDF6 AADAC TYRP1 HMGA2 OR51F3P NDUFB9P1 MARK2P15 OR2L3 HAPLN1 AC108059.1 CTB-187L3.1 RAX RP11-108M12.2 BNC1 KRT7 AC017028.1 HOXC8
HOXD10 PITX2 AADACL2 CPA4 RP11-598D12.4 RP11-15H7.2 TFPI2 DSC3 ANXA10 HSPB8 TAGLN RPS3AP30 SETD6P1 NKX2-5 AC005105.2 MTCO3P1 ADGRG6 STMN1P2 HOXB9 SLC9B2 NPPB DKK1 PEAR1 BRD7P6 RGS5
TMEM125 MYRF NPY4R TRIM55 FOXC2 HOXD9 FDPSP2 ZSWIM5P3 TBX3 DPP4 FSHR AC080002.1 MYH16 CHRM2 ACTA2 SPRR2F RYKP1 ZPR1 TMEM200A CIMIP2A TRIM51G SSTR1 NNMT KATNBL1P6 TEK
RP11-385M4.3 HYAL1 KATNBL1P5 PSMA6P4 MAGEA3 KDELR3 CNN1 CTHRC1 MMP21 ITGA2 THOP1 ADAMTS1 MTND2P9 LUM BUB3P1 DYNLT4 GPR88 MFGE8 AK5 RP11-468N14.7 OR51B4 MYL7 OR6B2 GATA6 RP11-470B22.1
ST13P21 RP11-278I4.1 HSPE1P7 GKN1 SP6 FRMD6 HAND1 RP11-478B9.3 CCDC74BP1 PHLDB2 ENPP7P7 MYL9 SINHCAFP3 OR14C36 ITGB3 SERPINH1 PXDN TAS2R9 RPL12P48 RP11-452D2.1 FCF1P8 FOXL1 HOXD13 AKAP4 FBLIM1
AC004231.7 MOCS1P1 AC015688.3 SERTM2 TMPRSS11E SPG7 TRABD2B RP1-303A1.1 EXT1 ZNF970P MAGEA2 RPL17P40 GPR37L1 MYOCD DSP CRLS1 VDAC1P7 MRE11P1 BMP4 RP11-419N10.5 OR7E86P SIGLEC15 LCN1 KCNJ2 RP11-359H3.4
OR7E122P ADAMTS12 RP11-321E2.9 KISS1 B4GALNT3 RCC2P8 RP11-468N14.6 LILRP2 RPL21P10 NPNT EME1 KIAA0040 TBX2 RP11-296L22.7 RPS2P55 PRSS35 DPPA2P3 FAM106DP ITGA1 TMIGD3 FTH1P11 SLCO2A1 SDC1 IKBIP C1QTNF8
HAND2 MAGEA12 RP11-363H12.1 PRDX6 TAFA4 RP11-1059L18.1 OR4C4P B3GNT3 CCNB1IP1P1 MYOZ2 FTLP19 UBE2V1P11 NTF3 RHCE JDP2 SLC4A2 HOXD11 RNF39 BDKRB1 VTN COX6B1P4 BEST1 EIF5AL1 MYO1D HES7
MXRA8 CREB3L1 RP11-118F2.2 CCN1 PRAMEF13 MSRB3 MFAP5 FCGR2A APOBEC3B SYDE1 SSR3 MED11 CBX1P2 HBZP1 RP11-84A14.6 ODAM NPY4R2 RP11-474L11.5 OR10Y1P CDH5 HTRA3 AC018865.5 SHC1 RP11-72K17.1 RP11-506H20.2
HPGDS SERPINE1 HOXC9 RP11-64D22.5 SLC39A1 RAB38 ACTG2 MICAL2 SOD3 MMACHC KRT18P37 INPPL1 AKR1B10P1 CTD-2410N18.1 RP11-73B8.1 ADAM20P3 RP11-57B24.1 CHCHD2P7 EOGT CHSY3 TIMM8AP1 GPX8 LRRC4 CDC42EP5 ESYT3
RP11-321E2.7 GPR34 RP3-359N14.1 PTP4A2P2 KRTAP2-3 HOXC6 EVA1A RPS27P27 RP11-411G2.1 MTCYBP19 CLIC4P3 RP11-819M15.2 UQCRB JPH2 CKB CBX1P5 CD46P1 KRT8P8 FOXN4 SPRED1 PAQR7 MANF CCDC80 COX7B SOX17
